Recurrent bacterial skin infections
Homo sapiens, Human Phenotype Ontology gene annotations

Increased susceptibility to bacterial infections of the skin, as manifested by recurrent episodes of infectious dermatitis.

Identifier: HP:0005406
Synonyms: Recurrent cutaneous pyogenic infections; Recurrent episodes of impetigo; Recurrent episodes of infectious dermatitis; Recurrent pyogenic skin infections
Parent terms: is a Recurrent skin infections; is a Recurrent bacterial infections
Child terms with annotated genes: Pyoderma (7); Chronic furunculosis (6); Recurrent cutaneous abscess formation (12)

Genes with this phenotype in their diseases (18):
- ADAM17 (ADAM metallopeptidase domain 17): Neonatal erythroderma-autoinflammation-inflammatory bowel disease syndrome (ORPHA:294023, frequent)
- CTSC (cathepsin C): Haim-Munk syndrome (OMIM:245010)
- CYBA (cytochrome b-245 alpha chain): granulomatous disease, chronic, autosomal recessive, cytochrome b-negative (OMIM:233690)
- CYBB (cytochrome b-245 beta chain): granulomatous disease, chronic, X-linked (OMIM:306400)
- DOCK8 (dedicator of cytokinesis 8): Combined immunodeficiency due to DOCK8 deficiency (ORPHA:217390, very frequent)
- EPHB4 (EPH receptor B4): Meige disease (ORPHA:90186, frequent)
- GATA1 (GATA binding protein 1): Congenital erythropoietic porphyria (ORPHA:79277, frequent)
- GJB2 (gap junction protein beta 2): KID syndrome (ORPHA:477, occasional); autosomal dominant keratitis-ichthyosis-hearing loss syndrome (OMIM:148210)
- GJB6 (gap junction protein beta 6): KID syndrome (ORPHA:477, occasional)
- IL2RG (interleukin 2 receptor subunit gamma): T-B+NK- severe combined immunodeficiency due to gamma chain deficiency (ORPHA:276, occasional)
- IRAK4 (interleukin 1 receptor associated kinase 4): Transient predisposition to invasive pyogenic bacterial infection (ORPHA:70592, frequent)
- LYST (lysosomal trafficking regulator): Chédiak-Higashi syndrome (ORPHA:167, frequent); Chediak-Higashi syndrome (OMIM:214500, 3/4)
- MYD88 (MYD88 innate immune signal transduction adaptor): Transient predisposition to invasive pyogenic bacterial infection (ORPHA:70592, frequent)
- NCF1 (neutrophil cytosolic factor 1): granulomatous disease, chronic, autosomal recessive, cytochrome b-positive, type 1 (OMIM:233700)
- NCF2 (neutrophil cytosolic factor 2): granulomatous disease, chronic, autosomal recessive, cytochrome b-positive, type 2 (OMIM:233710, 1/7)
- UROD (uroporphyrinogen decarboxylase): Hepatoerythropoietic porphyria (ORPHA:95159, frequent)
- UROS (uroporphyrinogen III synthase): Congenital erythropoietic porphyria (ORPHA:79277, frequent)
- ZAP70 (zeta chain of T cell receptor associated protein kinase 70): Combined immunodeficiency due to ZAP70 deficiency (ORPHA:911, occasional)

Further genes annotated to more specific terms (18):
LAMB3, STAT3, IKBKG, LAMC2, FOXN1, UBE2A, SEC61A1, BTK, OTULIN, LCP2, PSENEN, LAMA3, PSEN1, IL17RA, IL10RA, CARMIL2, TRAF3, TOP2B
